# ZNF10 human tf ARCHS4 coexpression

Organism: Homo sapiens
Source: Enrichr library ARCHS4 TFs Coexp
Set type: genes whose expression correlates most with the named gene across public RNA-seq samples
Resource: http://amp.pharm.mssm.edu/archs4

Genes (299):
AC005336.5 AC007906.1 AC011530.4 AC016549.1 AC016582.2 ACTL6B ACVR2A ALG9 ANKRD46 ARL1 ARL6IP1 ARX ASCC1 ASS1P12 ATAT1 ATP6V1G1P7 ATRX BAZ2B BBIP1 BCAS2 BEX1 BEX2 BEX4 BICD1 BLOC1S2
BLTP3B BRAP C18orf32 C1orf167 CAMTA1 CATSPERQ CBX5 CCDC66 CCDC88A CD200 CDRT15P1 CENPE CEP135 CLVS1 COPB1 CRMP1 CSRNP3 CTB-85P21.1 CTBP2P8 CTC-359D24.3 CTD-2140B24.4 CXXC4 DAAM1 DCAF4L1 DCP1A
DDX5 DLX5 DNAH14 DNAJA1 DNER DPYSL2 DPYSL5 DRAXIN DYNAP DYNC1I2 DZANK1 EGR1 EIF1B ELAVL4 ELOVL6 EPM2AIP1 ESCO2 ETFRF1 ETNK1 FAM117B FAM229B FAM241B FANCF FEZ1 FMC1
FNBP1L FZD3 G2E3 GABRA3 GDAP1 GPBP1 GPHN GSTA4 HACD3 HSPE1P5 IFRD1 IFT81 IGLV5-52 INA ING4 INSL6 IP6K2 IPO5P1 JAKMIP2 JKAMP KAT6B KDM5B KIAA0408 KIAA0586 KIAA1549
KIF21A KIFAP3 KLC4 KMT2E LAMTOR3 LCORL LHCGR LINC02210 LLNLF-187D8.1 LLPHP2 LRCH2 LRRC40 LRRC49 LRRTM4 LSM11 LUM LYG1 MAGED4 MAGED4B MAP1B MAP2 MAP3K13 MAPK10 MAPK1IP1L MARCKS
MATCAP2 MED21 METTL6 MKRN5P MLLT11 MORF4L1 MORF4L2 MRPL35P1 MRPS18C MRPS28 MTBP MTCO1P11 MTMR9 MYEF2 NGFR NME6 NME7 NOC2LP2 NOL4 NOVA1 NREP NUDT3 OFCC1 OR7D2 OSER1
OSGEPL1 OTUD3 PABPC1P2 PAK3 PCDHA9 PCDHB13 PCDHB2 PFN2 PGAP1 PIWIL2 PJA1 POTEB3 PROX1 PTBP2 PTPRO PXMP4 PYROXD1 REDIC1 RFX3 RIOK2 RMI1 RND3 RNFT2 RO60 RP1-144F13.4
RP11-111K18.1 RP11-111M22.2 RP11-113D6.10 RP11-15E18.5 RP11-16E23.4 RP11-231P20.6 RP11-266L9.6 RP11-3K24.3 RP11-407P18.1 RP11-574K11.27 RP11-576C12.1 RP11-577N1.2 RP11-5P22.1 RP11-619A10.1 RP11-99A14.1 RPGRIP1L RPL21P135 RPS20P22 RRAGB RSL24D1P1 RUFY2 RUFY3 SANBR SBNO1 SCG3
SEC22A SEC61A2 SERTAD4 SETBP1 SETMAR SIAH3 SKA2 SKP1 SLC10A4 SMARCAD1 SMN2 SNCAIP SOX11 SOX4 SRP9 SRSF12 SRSF3 ST8SIA1 STAU2 STMN1 TAGLN3 TBCK TBP TCEAL7 TCEANC
TCF12 THAP2 THAP5 THAP6 TIA1 TMEM116 TMEM14A TMEM169 TMEM213 TMEM8B TMSB15A TOGARAM1 TOX3 TP53BP1 TPST1 TRIM2 TSNAX TTC3 TTC9B TUBA1A TUT4 TXNL1 UBE2B UBE2V2 UBE4A
UFM1 USP9Y VEZT WSB1 YWHAEP1 ZBED5 ZC2HC1A ZDHHC15 ZNF140 ZNF142 ZNF177 ZNF227 ZNF250 ZNF253 ZNF254 ZNF268 ZNF271P ZNF280B ZNF286B ZNF292 ZNF397 ZNF43 ZNF442 ZNF443 ZNF532
ZNF546 ZNF548 ZNF549 ZNF550 ZNF564 ZNF573 ZNF577 ZNF626 ZNF627 ZNF669 ZNF695 ZNF702P ZNF709 ZNF714 ZNF730 ZNF737 ZNF773 ZNF791 ZNF793 ZNF84 ZNF883 ZNF92 ZNF99 ZSCAN12
